# mitochondrial calcium ion transmembrane transport

Organism: Homo sapiens
Source: miEAA, miRPathDB GO Biological process mature

microRNAs (1):
- hsa-miR-200a-3p
